# T cell differentiation involved in immune response

Organism: Canis lupus familiaris
Source: Gene Ontology annotations
Aspect: biological process
Evidence codes: IEA electronic annotation

The process in which an antigenically naive T cell acquires the specialized features of an effector, regulatory, or memory T cell as part of an immune response. Effector T cells include cells which provide T cell help or exhibit cytotoxicity towards other cells.

Genes annotated directly (2):
- FCER1G (Fc epsilon receptor Ig): involved in, IEA
- SEMA4A (semaphorin 4A): involved in, IEA

Further genes annotated to more specific terms (15):
STAT4, HMGB1, TMEM98, TBX21, LY9, IL6, MTOR, NFKBIZ, KMT2A, EOMES, A0A8I3Q4C9, MEN1, GATA3, BATF, ENTPD7

Identifier: GO:0002292
Parent terms: is a T cell activation involved in immune response; is a T cell differentiation
Child terms with annotated genes: CD8-positive, alpha-beta T cell differentiation involved in immune response (1); T-helper 1 cell differentiation (7); T-helper 2 cell differentiation (4); T-helper 17 cell differentiation (6)
